Organism: Homo sapiens
Source: DisGeNET, curated associations
Class: Disease or Syndrome

Associated genes (4):
- CIBAR1 (CBY1 interacting BAR domain containing 1): score 0.51; CTD; 1 papers
- GLI3 (GLI family zinc finger 3): score 0.49; CTD; 0 papers
- CCND2 (cyclin D2): score 0.30; CTD; 1 papers
- TCTN2 (tectonic family member 2): score 0.30; GENOMICS_ENGLAND; 1 papers

Disease: POLYDACTYLY, POSTAXIAL
UMLS: C0220697
